# RNA 2'-O-methyltransferase activity

Organism: Caenorhabditis elegans
Source: Gene Ontology annotations
Aspect: molecular function
Evidence codes: IEA electronic annotation

Catalysis of the reaction: S-adenosyl-L-methionine + RNA = S-adenosyl-L-homocysteine + RNA containing 2'-O-methylribonucleotide.

Genes annotated directly (1):
- H06I04.3 (Putative rRNA methyltransferase;rRNA methyltransferase): enables, IEA

Further genes annotated to more specific terms (2):
henn-1, F45G2.9

Identifier: GO:0062105
Parent terms: is a O-methyltransferase activity; is a RNA methyltransferase activity
Child terms with annotated genes: rRNA (uridine-2'-O-ribose)-methyltransferase activity (2); small RNA 2'-O-ribose methyltransferase activity (1)
